# lysosome fission

Organism: Caenorhabditis elegans
Source: Gene Ontology annotations
Aspect: biological process
Evidence codes: IDA direct assay

The process by which lysosomes undergo budding and fission to maintain their steady-state number, shape, size, composition and function, and to accomplish regeneration.

Genes annotated directly (1):
- hpo-27 (Maestro heat-like repeat-containing protein family member 1 homolog): involved in, IDA PMID:38538795

Identifier: GO:0170064
Parent terms: is a organelle fission
